Organism: Homo sapiens
Source: miEAA, GO Annotations indirect mature

microRNAs (126):
hsa-miR-100-5p, hsa-miR-106a-5p, hsa-miR-106b-5p, hsa-miR-125a-3p, hsa-miR-1273h-5p, hsa-miR-130b-3p, hsa-miR-149-3p, hsa-miR-150-5p, hsa-miR-16-5p, hsa-miR-17-5p, hsa-miR-183-5p, hsa-miR-186-3p, hsa-miR-19b-3p, hsa-miR-20a-5p, hsa-miR-20b-5p, hsa-miR-21-5p, hsa-miR-212-5p, hsa-miR-221-3p, hsa-miR-24-3p, hsa-miR-302a-3p, hsa-miR-302b-3p, hsa-miR-302c-3p, hsa-miR-302d-3p, hsa-miR-302e, hsa-miR-30b-3p,
hsa-miR-30c-1-3p, hsa-miR-30c-2-3p, hsa-miR-30d-5p, hsa-miR-3122, hsa-miR-3129-3p, hsa-miR-3187-3p, hsa-miR-338-3p, hsa-miR-3614-5p, hsa-miR-3663-5p, hsa-miR-3665, hsa-miR-3689a-3p, hsa-miR-3689b-3p, hsa-miR-3689c, hsa-miR-371a-5p, hsa-miR-371b-5p, hsa-miR-372-3p, hsa-miR-372-5p, hsa-miR-373-3p, hsa-miR-373-5p, hsa-miR-378a-5p, hsa-miR-3913-5p, hsa-miR-3934-5p, hsa-miR-4284, hsa-miR-4310, hsa-miR-4312,
hsa-miR-4433a-3p, hsa-miR-4435, hsa-miR-450a-1-3p, hsa-miR-4517, hsa-miR-4637, hsa-miR-4642, hsa-miR-4668-3p, hsa-miR-4701-5p, hsa-miR-4728-5p, hsa-miR-4731-5p, hsa-miR-4755-3p, hsa-miR-4757-5p, hsa-miR-4768-3p, hsa-miR-4786-5p, hsa-miR-489-3p, hsa-miR-512-3p, hsa-miR-513c-5p, hsa-miR-514b-5p, hsa-miR-515-5p, hsa-miR-519d-3p, hsa-miR-519e-5p, hsa-miR-520a-3p, hsa-miR-520b-3p, hsa-miR-520c-3p, hsa-miR-520d-3p,
hsa-miR-520e-3p, hsa-miR-520g-3p, hsa-miR-520h, hsa-miR-526b-3p, hsa-miR-548s, hsa-miR-5583-3p, hsa-miR-5583-5p, hsa-miR-5589-5p, hsa-miR-588, hsa-miR-6131, hsa-miR-616-5p, hsa-miR-619-5p, hsa-miR-627-3p, hsa-miR-629-3p, hsa-miR-6500-3p, hsa-miR-6506-5p, hsa-miR-6512-3p, hsa-miR-6513-5p, hsa-miR-657, hsa-miR-6720-5p, hsa-miR-6744-3p, hsa-miR-6747-3p, hsa-miR-6752-3p, hsa-miR-6778-3p, hsa-miR-6779-5p,
hsa-miR-6780a-5p, hsa-miR-6785-5p, hsa-miR-6788-5p, hsa-miR-6790-3p, hsa-miR-6799-5p, hsa-miR-6801-3p, hsa-miR-6810-3p, hsa-miR-6817-3p, hsa-miR-6821-3p, hsa-miR-6832-3p, hsa-miR-6843-3p, hsa-miR-6848-3p, hsa-miR-6849-3p, hsa-miR-6873-3p, hsa-miR-6878-3p, hsa-miR-6883-5p, hsa-miR-6895-3p, hsa-miR-7106-5p, hsa-miR-7110-3p, hsa-miR-7151-5p, hsa-miR-7157-5p, hsa-miR-764, hsa-miR-766-3p, hsa-miR-7977, hsa-miR-887-5p,
hsa-miR-93-5p

microRNA set: TRC complex (GO:0072380)
